Set: Human coronavirus 229E full_polyprotein 1..4085
Species: Homo sapiens
Database: Enrichr library Virus-Host PPI P-HIPSTer 2020
Set type: human proteins that interact, or are predicted to interact, with a virus or viral protein
Resource: http://phipster.org/

Genes (107):
- ABI2 (abl interactor 2)
- ANKUB1 (ankyrin repeat and ubiquitin domain containing 1)
- AP2A1 (adaptor related protein complex 2 subunit alpha 1)
- APOBEC3C (apolipoprotein B mRNA editing enzyme catalytic subunit 3C)
- APP (amyloid beta precursor protein)
- ARHGEF4 (Rho guanine nucleotide exchange factor 4)
- ATM (ATM serine/threonine kinase)
- ATXN3 (ataxin 3)
- B2M (beta-2-microglobulin)
- BAG3 (BAG cochaperone 3)
- BAG6 (BAG cochaperone 6)
- BRCA1 (BRCA1 DNA repair associated)
- CD8A (CD8 subunit alpha)
- CHRNB1 (cholinergic receptor nicotinic beta 1 subunit)
- CSNK2A1 (casein kinase 2 alpha 1)
- CTNNB1 (catenin beta 1)
- DIAPH1 (diaphanous related formin 1)
- EGFR (epidermal growth factor receptor)
- ELAVL1 (ELAV like RNA binding protein 1)
- EP300 (EP300 lysine acetyltransferase)
- EPB41 (erythrocyte membrane protein band 4.1)
- EPS15 (epidermal growth factor receptor pathway substrate 15)
- ESR1 (estrogen receptor 1)
- EZR (ezrin)
- FAF1 (Fas associated factor 1)
- FASLG (Fas ligand)
- FAU (FAU ubiquitin like and ribosomal protein S30 fusion)
- FN1 (fibronectin 1)
- FRMPD3 (FERM and PDZ domain containing 3)
- GRB2 (growth factor receptor bound protein 2)
- HDAC1 (histone deacetylase 1)
- HGS (hepatocyte growth factor-regulated tyrosine kinase substrate)
- HSP90AA1 (heat shock protein 90 alpha family class A member 1)
- HSP90AB1 (heat shock protein 90 alpha family class B member 1)
- HSPA4 (heat shock protein family A (Hsp70) member 4)
- HSPA5 (heat shock protein family A (Hsp70) member 5)
- HSPA8 (heat shock protein family A (Hsp70) member 8)
- IQUB (IQ motif and ubiquitin domain containing)
- ISG15 (ISG15 ubiquitin like modifier)
- KIR3DS1 (killer cell immunoglobulin like receptor, three Ig domains and short cytoplasmic tail 1)
- LILRB1 (leukocyte immunoglobulin like receptor B1)
- MACROH2A1 (macroH2A.1 histone)
- MAP3K1 (mitogen-activated protein kinase kinase kinase 1)
- MDM2 (MDM2 proto-oncogene)
- MLH1 (mutL homolog 1)
- MSN (moesin)
- MYH9 (myosin heavy chain 9)
- NAGK (N-acetylglucosamine kinase)
- NBR1 (NBR1 autophagy cargo receptor)
- NEDD8 (NEDD8 ubiquitin like modifier)
- NF2 (NF2, moesin-ezrin-radixin like (MERLIN) tumor suppressor)
- NPM1 (nucleophosmin 1)
- NUB1 (negative regulator of ubiquitin like proteins 1)
- PAICS (phosphoribosylaminoimidazole carboxylase and phosphoribosylaminoimidazolesuccinocarboxamide synthase)
- PEX5 (peroxisomal biogenesis factor 5)
- PFAS (phosphoribosylformylglycinamidine synthase)
- PLS3 (plastin 3)
- PRPF31 (pre-mRNA processing factor 31)
- PSMD1 (proteasome 26S subunit, non-ATPase 1)
- PSMD4 (proteasome 26S subunit ubiquitin receptor, non-ATPase 4)
- RAD23A (RAD23 nucleotide excision repair protein A)
- RAD23B (RAD23 nucleotide excision repair protein B)
- RANBP2 (RAN binding protein 2)
- RB1 (RB transcriptional corepressor 1)
- RBL1 (RB transcriptional corepressor like 1)
- RBL2 (RB transcriptional corepressor like 2)
- RPL35 (ribosomal protein L35)
- RPS27A (ribosomal protein S27a)
- SDE2 (spliceosome associated SDE2)
- SF3A1 (splicing factor 3a subunit 1)
- SFN (stratifin)
- SHARPIN (SHANK associated RH domain interactor)
- SPTAN1 (spectrin alpha, non-erythrocytic 1)
- SQSTM1 (sequestosome 1)
- SRC (SRC proto-oncogene, non-receptor tyrosine kinase)
- SRPK2 (SRSF protein kinase 2)
- STAT1 (signal transducer and activator of transcription 1)
- STAT3 (signal transducer and activator of transcription 3)
- SUMO1 (small ubiquitin like modifier 1)
- SUMO2 (small ubiquitin like modifier 2)
- SUMO3 (small ubiquitin like modifier 3)
- TARS1 (threonyl-tRNA synthetase 1)
- UBA1 (ubiquitin like modifier activating enzyme 1)
- UBA52 (ubiquitin A-52 residue ribosomal protein fusion product 1)
- UBB (ubiquitin B)
- UBC (ubiquitin C)
- UBD (ubiquitin like modifier D)
- UBL4B (ubiquitin like 4B)
- UBQLN1 (ubiquilin 1)
- UBQLN2 (ubiquilin 2)
- UBQLN3 (ubiquilin 3)
- UBQLN4 (ubiquilin 4)
- UBQLNL (ubiquilin like)
- UBTD1 (ubiquitin domain containing 1)
- UBTD2 (ubiquitin domain containing 2)
- UHRF1 (ubiquitin like with PHD and ring finger domains 1)
- UHRF2 (ubiquitin like with PHD and ring finger domains 2)
- UIMC1 (ubiquitin interaction motif containing 1)
- VARS1 (valyl-tRNA synthetase 1)
- VCAM1 (vascular cell adhesion molecule 1)
- YWHAB (tyrosine 3-monooxygenase/tryptophan 5-monooxygenase activation protein beta)
- YWHAE (tyrosine 3-monooxygenase/tryptophan 5-monooxygenase activation protein epsilon)
- YWHAG (tyrosine 3-monooxygenase/tryptophan 5-monooxygenase activation protein gamma)
- YWHAH (tyrosine 3-monooxygenase/tryptophan 5-monooxygenase activation protein eta)
- YWHAQ (tyrosine 3-monooxygenase/tryptophan 5-monooxygenase activation protein theta)
- YWHAZ (tyrosine 3-monooxygenase/tryptophan 5-monooxygenase activation protein zeta)
- ZFAND4 (zinc finger AN1-type containing 4)
